Organism: Homo sapiens
Source: Harmonizome dataset GO Biological Process Annotations 2025
Set type: biological process
Association: gene-biological process associations from curated gene annotations
Measurement: association by literature curation

Genes (9):
- SLC22A1 (solute carrier family 22 member 1)
- SLC18A3 (solute carrier family 18 member A3)
- SLC18A1 (solute carrier family 18 member A1)
- SLC18B1 (solute carrier family 18 member B1)
- SLC22A2 (solute carrier family 22 member 2)
- SLC22A3 (solute carrier family 22 member 3)
- SLC29A4 (solute carrier family 29 member 4)
- SLC6A4 (solute carrier family 6 member 4)
- SLC18A2 (solute carrier family 18 member A2)

Gene list: serotonin uptake
The directed movement of serotonin into a cell, typically presynaptic neurons or glial cells. Serotonin (5-hydroxytryptamine) is a monoamine neurotransmitter occurring in the peripheral and central nervous systems. (Gene Ontology, GO_0051610)
Link: http://amigo.geneontology.org/amigo/term/GO:0051610
